# PMC2665242-gkp077 nar-02582-s-2008-File009.xls-Supple Table3 CTCF-Unnamed 4 CTCF

Organism: Homo sapiens
Source: Enrichr library Rummagene transcription factors
Set type: gene sets mined from supplementary tables of open-access papers
Resource: https://rummagene.com/

Genes (109):
KMT5A, CCDC88B, CDK11B, NR3C1, TEKT2, ISYNA1, PPARGC1B, DHRS13, MTG1, JUND, HCN2, MAPK11, TBX6, TBX10, ASCL2, ADSS1, JAG2, PPM1F, KDM4B, CORO6, RILPL1, GAD1, TH, FOXK2, SECTM1,
TGFB1, MED24, MAN2A2, ZNF341, CELF5, GATA2, DNMT3A, PRR7, GSE1, CDC34, TRABD, NRARP, CHST2, PLEC, ANKRD13B, ITGB2, RPUSD1, SSBP4, LTBP4, SEPTIN5, ATP8B3, KLF16, PYCR3, SEMA4B, BAIAP2,
REXO1, CTCF, SMAD7, PDGFB, ABTB1, DMPK, CIC, MYO18A, EVX2, ADAMTSL5, SPRED1, STK40, EPOR, NFATC4, LMX1B, CRLF1, POLRMT, SIVA1, TBCD, DISP2, RPL36, SLC34A3, NOTUM, METRN, MAFG,
WNT11, FGF22, CBX7, GCLC, ZBTB39, SEMA3B, MDGA1, GNAI2, SP6, ZNHIT3, IL17D, UBTF, SRGAP1, PDE4A, SBF1, COL27A1, TOMM40, DOT1L, ZFX, SPTBN4, NUDT8, KCNH3, HIC1, SYNGR1, ALDH4A1,
FBXL8, BBC3, CALM1, OGFRL1, WNT7B, HIVEP1, TNK2, FBXO46, CDK11A

Study: PMC2665242
